Organism: Homo sapiens
Source: Probes & Drugs

Targets (9):
- ALDH1A1 (aldehyde dehydrogenase 1 family member A1): biochemical pActivity 4.6
- CYP2C19 (cytochrome P450 family 2 subfamily C member 19): biochemical pActivity 5.55
- CYP2C9 (cytochrome P450 family 2 subfamily C member 9): biochemical pActivity 5.4
- CYP3A4 (cytochrome P450 family 3 subfamily A member 4): biochemical pActivity 4.45
- FTL (ferritin light chain): biochemical pActivity 4.55
- GAA (alpha glucosidase): biochemical pActivity 4.35
- MAPT (microtubule associated protein tau): biochemical pActivity 4.65
- NPSR1 (neuropeptide S receptor 1): biochemical pActivity 4.9
- RORC (RAR related orphan receptor C): biochemical pActivity 4.9

Compound: PD226140
